abnormal triglyceride level
Mus musculus, Mouse Genome Informatics, Mammalian Phenotype annotations of single-gene genotypes

any anomaly in the concentration of triglyceride, a glycerol esterified at each of its three hydroxyl groups by a fatty acid; triglyceride is an important molecule for storage of fatty acids in adipose tissue

Identifier: MP:0000187
Synonyms: abnormal triacylglycerol level
Parent terms: is a abnormal lipid level
Child terms with annotated genes: increased triglyceride level (345); decreased triglyceride level (326); abnormal circulating triglyceride level (501); abnormal liver triglyceride level (190); abnormal muscle triglyceride level (22)
Further genes annotated only to more specific terms: 608

Genes whose perturbation gives this phenotype (15):
- Adamts7 (ADAM metallopeptidase with thrombospondin type 1 motif 7): Adamts7<tm1a(KOMP)Wtsi>/Adamts7<tm1a(KOMP)Wtsi> PMID:25712208
- Apob (apolipoprotein B): Apob<tm1Mae>/Apob<+> PMID:10705993
- Apobec1 (apolipoprotein B mRNA editing enzyme, catalytic polypeptide 1): Apobec1<tm1Ddsn>/Apobec1<tm1Ddsn> PMID:12816761
- Apoe (apolipoprotein E): Apoe<tm2(APOE*3)Mae>/Apoe<tm2(APOE*3)Mae> PMID:9218423
- Cav1 (caveolin 1, caveolae protein): Cav1<tm1Mls>/Cav1<tm1Mls> PMID:15734843
- Cd36 (CD36 molecule): Cd36<tm1Mfe>/Cd36<tm1Mfe> PMID:17507371; Cd36<tm1Mfe>/Cd36<tm1Mfe> PMID:25596128
- Fabp3 (fatty acid binding protein 3, muscle and heart): Fabp3<Gt(XE705)Byg>/Fabp3<Gt(XE705)Byg> PMID:21044951
- Ffar1 (free fatty acid receptor 1): Ffar1<tm1Dgen>/Ffar1<tm1Dgen> PMID:18678612
- Ldlr (low density lipoprotein receptor): Ldlr<tm1Her>/Ldlr<tm1Her> PMID:17960025
- Lipe (lipase E, hormone sensitive type): Lipe<tm1Rze>/Lipe<tm1Rze> PMID:11717312
- Lpin1 (lipin 1): Lpin1<fld>/Lpin1<fld> PMID:2050689
- Npc1l1 (NPC1 like intracellular cholesterol transporter 1): Npc1l1<tm1Yaio>/Npc1l1<tm1Yaio> PMID:15671032
- Pank1 (pantothenate kinase 1): Pank1<tm1.1Suja>/Pank1<tm1.1Suja> PMID:20559429
- Pparg (peroxisome proliferator activated receptor gamma): Pparg<tm1Avp>/Pparg<+> PMID:17003330
- Srebf1 (sterol regulatory element binding transcription factor 1): Srebf1<tm1Mbr>/Srebf1<tm1Mbr> PMID:16046411
